laryngeal cancer cell
Homo sapiens, Harmonizome dataset TISSUES Text-mining Tissue Protein Expression Evidence Scores

Cancer or tumor cell of the larynx or any of its parts: the glottis, epiglottis, laryngeal cartilages, laryngeal muscles, and vocal cords. (BRENDA Tissue and Enzyme Source Ontology, BTO_0001625)

Set type: tissue
Association: protein-tissue associations from automated text-mining of biomedical literature
Measurement: association by text-mining

Genes (118):
MYCT1, SERPIND1, PRR20C, PRR20E, ZMYND11, PRR20A, STK17A, INPP4B, CHD5, GGNBP2, KLF17, SLC19A1, CCNY, BIRC5, PFDN4, SLMAP, MAPK4, PPP2R2B, PCDH17, AKT1, ASAP1, NDUFA13, MMP2, HDAC6, S100A4,
PAG1, HTATIP2, PPFIA1, TP53, SON, MIR19A, MT1E, CASP3, ARHGEF1, PSMB4, MIR27B, MIR192, EGFL7, CLIC1, MIR214, ZFX, MMP9, STAT3, PROM1, MIR203A, IL24, BCL2, INSIG1, TERT, BAX,
SOX2, CSTA, ACTG2, MIR31, PRP4K, TLK1, ANXA5, STK4, PCDH11Y, MAP4K5, ZFY, FADD, PRKD3, ZYX, CDH1, PLK4, MIR210, PCDH11X, AKR1A1, KRT13, WIF1, CRKL, DAP, MT2A, MTOR,
AURKA, MCM2, GREM2, SFRP2, MMP14, MTHFR, ITGAV, MARK2, TYMS, PTK7, EGFR, EIF4G1, VEGFA, BCL2L1, HK2, CASP8, DYRK1A, SERPINA5, EPHA2, MCM7, ZHX2, ATG7, PCNA, CDK2, GZMB,
TRAF3, GLI2, SFRP1, ERCC1, SMO, CCND1, FHIT, RUNX3, EWSR1, NOTCH1, MAPK1, STK11, DKK1, CADM1, CD24, TGFBR2, KRT5, CXCR4
